Negative regulation of MAPK pathway
Homo sapiens, miEAA, miRPathDB Reactome mature

microRNAs (27):
- hsa-miR-1178-3p
- hsa-miR-1268a
- hsa-miR-1268b
- hsa-miR-143-3p
- hsa-miR-181a-5p
- hsa-miR-181b-5p
- hsa-miR-185-5p
- hsa-miR-216b-5p
- hsa-miR-224-5p
- hsa-miR-3134
- hsa-miR-3138
- hsa-miR-365a-3p
- hsa-miR-3666
- hsa-miR-371b-3p
- hsa-miR-378a-3p
- hsa-miR-3977
- hsa-miR-410-3p
- hsa-miR-4295
- hsa-miR-548b-3p
- hsa-miR-550a-3p
- hsa-miR-579-3p
- hsa-miR-584-5p
- hsa-miR-585-3p
- hsa-miR-642b-5p
- hsa-miR-653-5p
- hsa-miR-6716-5p
- hsa-miR-7973
